abnormality of cell physiology
Homo sapiens, Harmonizome dataset HPO Gene-Disease Associations

An abnormality in a cellular process. (Human Phenotype Ontology, HP_0011017)

Link: http://compbio.charite.de/hpoweb/showterm?id=HP:0011017
Set type: phenotype
Association: gene-phenotype associations by mapping disease genes to disease phenotypes
Measurement: association by data aggregation

Genes (251):
LMNB1, LAMTOR2, MT-ND5, PDP1, RAB27A, SLC25A3, PLCG2, BOLA3, RMRP, GTF2H5, SFTPA2, PSTPIP1, STAT3, DCTN4, GNPTAB, SLC46A1, TPP1, KLHDC8B, ATPAF2, TNFRSF13B, ADA, CDAN1, ELANE, COL1A1, UVSSA,
CTNND2, HMGCL, CDSN, MAGT1, MT-TW, NUBPL, TNFSF12, PSMB8, STXBP2, CD19, NDRG1, RAI1, FANCB, SLX4, BLM, ERMAP, OCRL, CYBA, TK2, CLN5, LBR, DNAJC19, ATM, NDUFAF5, CPT2,
CAVIN1, CLCN7, PDHA1, NBN, CD81, ERCC4, PALB2, MT-ND4, FXN, UNG, STX1A, KCTD7, RAD50, POLG, MVK, RAG1, IL2RG, NDUFV1, WAS, CD79A, TCN2, FASLG, B2M, NF1, LRBA,
FAS, MAN2B1, TNFRSF11B, LIG4, FOXRED1, ERCC8, MECP2, TRMU, DCLRE1C, BTK, NDUFS4, NDUFAF4, TYK2, ESCO2, IGLL1, MT-TH, TCF3, MT-ND1, EPG5, SHH, FANCE, WIPF1, FBXL4, NDUFS1, TMEM70,
DGUOK, MCPH1, SPINK5, MT-TS1, FANCF, NDUFB3, XPC, KRT1, SUCLA2, UNC13D, SH2D1A, BRCA2, SLC3A1, MT-TF, DDB2, RAD51C, ITK, GBA1, CLN6, SCARB2, DNMT3B, RNF168, CA2, FANCL, BRIP1,
ERCC6, NDUFAF3, IFIH1, XPA, IGHM, TNFRSF13C, FANCI, MOGS, DNAJC5, CASP10, MT-CO1, CD40LG, PREPL, ZAP70, ERCC5, AICDA, IL21, DOCK8, PNP, FANCM, FANCC, CIITA, MT-CO2, NDUFA11, SP110,
ERCC3, FANCG, ICOS, CLN3, NKX2-5, FANCA, CCBE1, MT-CO3, CTNS, BLNK, ACADM, MT-TL1, SDHAF1, SETX, NDUFS2, HADHA, TAFAZZIN, COG6, NHEJ1, CD27, TNFRSF11A, STING1, PMM2, MT-ND6, RB1,
UMPS, PSG1, SLC39A4, TBX4, AK2, FAT4, RFXANK, ACAD8, XIAP, MT-TQ, ETFA, CAMKMT, ZBTB24, CASP8, NFKB2, CD40, CR2, MYD88, NDUFA1, AGK, FANCD2, NDUFAF1, CD79B, NFU1, ADA2,
IKBKG, NDUFV2, ETFB, CXCR4, CLN8, RFXAP, IL2RA, ERCC2, PPM1B, FMR1, JAK3, ETFDH, PRKCD, IKBKB, VPS45, RBM8A, RAG2, PIK3R1, NDUFB9, SDHA, SEC23B, SMARCAL1, CYBB, GFER, SEMA5A,
PDHX, RFX5, CNBP, CARD11, TGFB1, LRRC8A, BUB1B, TSC1, TBX1, NDUFS6, TSFM, NDUFAF2, GJA1, NDUFS3, MT-TS2, PEX5, ACADVL, ISCU, KRT9, ATP5F1E, PIK3CD, POLA1, CFTR, EARS2, MS4A1,
SERAC1
